Gene list: cyp1a1
Organism: Homo sapiens
Source: Harmonizome dataset GeneRIF Biological Term Annotations
Set type: biological term
Association: gene-biological term associations from literature-supported statements describing functions of genes
Measurement: association by literature curation
cytochrome P450, family 1, subfamily A, polypeptide 1. This gene, CYP1A1, encodes a member of the cytochrome P450 superfamily of enzymes. The cytochrome P450 proteins are monooxygenases which catalyze many reactions involved in drug metabolism and synthesis of cholesterol, steroids and other lipids. This protein localizes to the endoplasmic reticulum and its expression is induced by some polycyclic aromatic hydrocarbons (PAHs), some of which are found in cigarette smoke. The enzyme's endogenous substrate is unknown; however, it is able to metabolize some PAHs to carcinogenic intermediates. The gene has been associated with lung cancer risk. A related family member, CYP1A2, is located approximately 25 kb away from CYP1A1 on chromosome 15. [provided by RefSeq, Jul 2008] (NCBI Entrez Gene Database, 1543)

Genes (59):
GCLC, NQO1, ERCC5, NFKB1, TLR2, SOD2, CYP1A1, CYP2A6, MPO, CYP19A1, AGTR1, KLF4, ESR2, SULT1E1, NAT1, AGT, KLF16, CYP3A4, COMT, CYP3A5, ACE, GSTM1, ESR1, HMOX1, CREM,
NR1H3, CYP2E1, CASP9, TP53, GSTT1, MIR892A, AHR, CDKN2A, CYP2B6, SP1, PPP2CA, SULT1A1, CYP17A1, HSP90AA1, IL6, CYP3A7, EPHX1, GSTM3, KLF13, CTNNB1, TNF, DIO2, IL4, CYP1B1, NAT2,
GSTP1, BRCA1, CYP1A2, CYP2D6, NR1I3, PPARA, SNCG, AHRR, TIPARP
